GGA3
Homo sapiens, miEAA, NPInter precursor

microRNAs (5):
hsa-mir-181c hsa-mir-181d hsa-mir-196a-2 hsa-mir-24-1 hsa-mir-98
